# non-syndromic X-linked intellectual developmental disorder 111

Organism: Rattus norvegicus
Source: Rat Genome Database disease ontology annotations
Evidence codes: ISO sequence orthology; ISS sequence or structural similarity

A non-syndromic X-linked intellectual disability characterized by different degrees of impaired intellectual development associated with motor, speech and behavioral impairments that has material basis in hemizygous or heterozygous mutation in the SLITRK2 gene on chromosome Xq27.

Genes annotated directly (2):
- Slitrk2 (SLIT and NTRK-like family, member 2): ISO from OMIM; ISO from ClinVar PMID:25741868; ISS from MouseDO
- Spta1 (spectrin, alpha, erythrocytic 1): ISO from ClinVar PMID:25741868

Identifier: DOID:0060929
Synonyms: SLITRK2-RELATED CONDITION; XLID111; X-Linked Intellectual Developmental Disorder 111
Parent terms: is a non-syndromic X-linked intellectual disability
